NSL-MLL complex
Homo sapiens, Harmonizome dataset CM4AI U2OS Cell Map Protein Localization Assemblies

Set type: biological term
Association: protein-biological term associations from integrated AP-MS interactions and IF imaging
Measurement: association by data aggregation

Genes (14):
KANSL1, ATN1, MCRS1, KANSL3, ASH2L, KMT2C, NCOA6, PHF20, HCFC2, MSL1, KAT8, MSL3, KMT2A, KMT2B
